muscle thin filament tropomyosin
Homo sapiens, Gene Ontology annotations

A form of the tropomyosin dimer found associated with actin and the troponin complex in muscle thin filaments.

Identifier: GO:0005862
Parent terms: is a protein-containing complex; part of striated muscle thin filament
Aspect: cellular component
Evidence codes: IEA electronic annotation; TAS traceable author statement

Genes annotated directly (4):
- TPM3 (tropomyosin 3): part of, TAS PMID:3018581; IEA
- TPM2 (tropomyosin 2): part of, TAS PMID:7606936; IEA
- TPM1 (tropomyosin 1): part of, TAS PMID:8205619; IEA
- TPM4 (tropomyosin 4): part of, TAS PMID:8641132; IEA
